Phenotype: ventral spinal nerve
Species: Danio rerio
Database: ZFIN single-gene phenotypes, by affected structure or process
Description: Ventral spinal nerve branch that projects to the ventral myotome. The axon of the CaP primary motoneuron extends in this branch.
Identifier: ZFA:0005665
Synonyms: ventral nerve
Parent terms: is a spinal nerve
Aspect: zebrafish anatomy

Genes whose perturbation gives this phenotype (2):
- l1camb (L1 cell adhesion molecule, paralog b): (morphology) zf2140Tg + MO4-l1camb ZDB-PUB-190308-14; (myelination decreased occurrence) zf2140Tg + MO4-l1camb ZDB-PUB-190308-14; (myelination decreased occurrence) zf2140Tg + MO3-l1camb ZDB-PUB-190308-14
- tcf15 (transcription factor 15): (decreased length) tcf15<stl159/stl159>; zf148Tg ZDB-PUB-220714-5; (axon extension decreased process quality) tcf15<stl159/stl159>; zf148Tg ZDB-PUB-220714-5; (increased branchiness) tcf15<stl159/stl159>; zf148Tg ZDB-PUB-220714-5; 1 more
